Regulator: Dlx1 (distal-less homeobox 1)
Species: Mus musculus
Database: RegNetwork

Targets (10):
- Alx4 (aristaless-like homeobox 4)
- Barx1 (BarH-like homeobox 1)
- Cdx1 (caudal type homeobox 1)
- Cdx4 (caudal type homeobox 4)
- Dlx2 (distal-less homeobox 2)
- Foxa1 (forkhead box A1)
- Hoxb13 (homeobox B13)
- Mixl1 (Mix paired-like homeobox)
- Sp7 (Sp7 transcription factor 7)
- Tbx21 (T-box 21)
